Structure: ABalpapppap
Species: Caenorhabditis elegans
Database: WormBase anatomy annotations
Description: embryonic cell
Identifier: WBbt:0006118
Parent terms: is a apoptotic cell; is a embryonic cell

Genes expressed here (3):
- egl-18 (Putative transcription factor egl-18): WBPaper00004833
- elt-6 (Transcription factor elt-6): WBPaper00004833
- hcp-3 (Histone H3-like centromeric protein hcp-3): uncertain, WBPaper00005281
